Disease: pyruvate carboxylase deficiency, severe neonatal type
Species: Homo sapiens
Database: GenCC gene-disease validity submissions
Identifier: MONDO:0018142

Genes (1):
- PC (pyruvate carboxylase): supportive (autosomal recessive, Orphanet) PMID:20301764
